GO term: histone methyltransferase complex
Species: Canis lupus familiaris
Database: Gene Ontology annotations
Description: A multimeric complex that is able to catalyze the addition of methyl groups to histone proteins.
Identifier: GO:0035097
Parent terms: is a methyltransferase complex; is a nuclear protein-containing complex; part of nucleoplasm
Child terms with annotated genes: ESC/E(Z) complex (14); MLL1/2 complex (23); MLL3/4 complex (10); Set1C/COMPASS complex (13)
Aspect: cellular component
Evidence codes: IBA biological aspect of ancestor; IEA electronic annotation

Genes annotated directly (3):
- HCFC1 (host cell factor C1): part of, IBA; IEA
- KMT2A (lysine methyltransferase 2A): part of, IEA; IBA
- KMT2B (lysine methyltransferase 2B): part of, IEA; IBA

Genes annotated directly: part of, IEA (18):
PRMT5, NCOA6, ASH2L, RBBP5, KMT2D, KDM1A, RCOR1, DPY30, MEN1, WDR82, SETD1A, PAGR1, PAXIP1, CBX5, TRMT112, HCFC2, KDM6A, JARID2

Further genes annotated to more specific terms (40):
- MGA (MAX dimerization protein MGA)
- TAF7 (TATA-box binding protein associated factor 7)
- E2F6 (E2F transcription factor 6)
- TEX10 (testis expressed 10)
- HDAC2 (histone deacetylase 2)
- MTF2 (metal response element binding transcription factor 2)
- EPOP (elongin BC and polycomb repressive complex 2 associated protein)
- SETD1B (SET domain containing 1B, histone lysine methyltransferase)
- PHF1 (PHD finger protein 1)
- TAF4 (TATA-box binding protein associated factor 4)
- SENP3 (SUMO specific peptidase 3)
- EZH2 (enhancer of zeste 2 polycomb repressive complex 2 subunit)
- DYDC2 (DPY30 domain containing 2)
- PHF19 (PHD finger protein 19)
- KAT8 (lysine acetyltransferase 8)
- INO80C (INO80 complex subunit C)
- PRPF31 (pre-mRNA processing factor 31)
- BOD1L1 (biorientation of chromosomes in cell division 1 like 1)
- RUVBL2 (RuvB like AAA ATPase 2)
- DNMT3L (DNA methyltransferase 3 like)
- EZH1 (enhancer of zeste 1 polycomb repressive complex 2 subunit)
- RUVBL1 (RuvB like AAA ATPase 1)
- AEBP2 (AE binding protein 2)
- SUZ12 (SUZ12 polycomb repressive complex 2 subunit)
- BACC1 (BPTF associated chromatin complex component 1)
- RBBP4 (RB binding protein 4, chromatin remodeling factor)
- TAF6 (TATA-box binding protein associated factor 6)
- CXXC1 (CXXC finger protein 1)
- DYDC1 (DPY30 domain containing 1)
- RNF2 (ring finger protein 2)
- A0A8I3NED1
- CHD8 (chromodomain helicase DNA binding protein 8)
- TRIM37 (tripartite motif containing 37)
- WDR5 (WD repeat domain 5)
- EED (embryonic ectoderm development)
- KDM6B (lysine demethylase 6B)
- WDR5B (WD repeat domain 5B)
- PHF20 (PHD finger protein 20)
- MCRS1 (microspherule protein 1)
- UTY (tetratricopeptide repeat protein)
